Relations of Homo sapiens PIDD1 in MSigDB transcription factor motif sets, through Pathway Commons

PIDD1 has its expression controlled by TP53 [PMID 10973264].